GO term: non-motile cilium membrane
Species: Macaca mulatta
Database: Gene Ontology annotations
Description: The portion of the plasma membrane surrounding a non-motile cilium.
Identifier: GO:0098804
Parent terms: is a ciliary membrane; part of non-motile cilium
Aspect: cellular component
Evidence codes: IEA electronic annotation

Genes annotated directly (5):
- CNGA2 (cyclic nucleotide gated channel subunit alpha 2): located in, IEA
- CNGA4 (cyclic nucleotide gated channel subunit alpha 4): located in, IEA
- GPR161 (G protein-coupled receptor 161): located in, IEA | is active in, IEA
- SMO (smoothened, frizzled class receptor): is active in, IEA | located in, IEA
- ZNF319 (zinc finger protein 319): located in, IEA

Genes annotated directly: is active in, IEA (4):
- MC4R (melanocortin 4 receptor)
- GRK2 (G protein-coupled receptor kinase 2)
- ADCY3 (adenylate cyclase 3)
- PTCH1 (patched 1)
